Gene list: Leber hereditary optic neuropathy ORPHA:104
Species: Homo sapiens
Database: Enrichr library Orphanet Augmented 2021
Set type: genes associated with a disease
Resource: http://www.orphadata.org/

Genes (111):
- AC005077
- AGPAT1 (1-acylglycerol-3-phosphate O-acyltransferase 1)
- ANP32B (acidic nuclear phosphoprotein 32 family member B)
- ARF3 (ARF GTPase 3)
- ARHGDIA (Rho GDP dissociation inhibitor alpha)
- ATF7 (activating transcription factor 7)
- ATN1 (atrophin 1)
- ATP6V0C (ATPase H+ transporting V0 subunit c)
- ATXN2L (ataxin 2 like)
- BANF1 (barrier to autointegration nuclear assembly factor 1)
- C22orf46P (chromosome 22 open reading frame 46, pseudogene)
- C6orf136 (chromosome 6 open reading frame 136)
- CALM3 (calmodulin 3)
- CAMTA2 (calmodulin binding transcription activator 2)
- CCNK (cyclin K)
- CHERP (calcium homeostasis endoplasmic reticulum protein)
- CIZ1 (CDKN1A interacting zinc finger protein 1)
- CPSF7 (cleavage and polyadenylation specific factor 7)
- CS (citrate synthase)
- CTDNEP1 (CTD nuclear envelope phosphatase 1)
- CYB5R3 (cytochrome b5 reductase 3)
- DLGAP4 (DLG associated protein 4)
- DVL3 (dishevelled segment polarity protein 3)
- DYNLRB1 (dynein light chain roadblock-type 1)
- ECH1 (enoyl-CoA hydratase 1)
- EIF1 (eukaryotic translation initiation factor 1)
- ENTREP3 (endosomal transmembrane epsin interactor 3)
- FAM222B (family with sequence similarity 222 member B)
- FBRSL1 (fibrosin like 1)
- FOXP4 (forkhead box P4)
- FUS (FUS DNA/RNA binding protein)
- GNB1 (G protein subunit beta 1)
- HNRNPA3 (heterogeneous nuclear ribonucleoprotein A3)
- HNRNPD (heterogeneous nuclear ribonucleoprotein D)
- HNRNPH3 (heterogeneous nuclear ribonucleoprotein H3)
- HNRNPUL2 (heterogeneous nuclear ribonucleoprotein U like 2)
- IKZF4 (IKAROS family zinc finger 4)
- MBD6 (methyl-CpG binding domain protein 6)
- MED29 (mediator complex subunit 29)
- MLF2 (myeloid leukemia factor 2)
- MLXIP (MLX interacting protein)
- MRFAP1 (Morf4 family associated protein 1)
- MT-ATP6 (mitochondrially encoded ATP synthase 6)
- MT-CO1 (mitochondrially encoded cytochrome c oxidase I)
- MT-CO3 (mitochondrially encoded cytochrome c oxidase III)
- MT-CYB (mitochondrially encoded cytochrome b)
- MT-ND1 (mitochondrially encoded NADH dehydrogenase 1)
- MT-ND2 (mitochondrially encoded NADH dehydrogenase 2)
- MT-ND4 (mitochondrially encoded NADH dehydrogenase 4)
- MT-ND4L (mitochondrially encoded NADH 4L dehydrogenase)
- MT-ND5 (mitochondrially encoded NADH dehydrogenase 5)
- MT-ND6 (mitochondrially encoded NADH dehydrogenase 6)
- MTATP6P1 (MT-ATP6 pseudogene 1)
- MTCO1P12 (MT-CO1 pseudogene 12)
- MTCO2P12 (MT-CO2 pseudogene 12)
- MTCO3P12 (MT-CO3 pseudogene 12)
- MTND1P23 (MT-ND1 pseudogene 23)
- MTND2P28 (MT-ND2 pseudogene 28)
- MTND4P12 (MT-ND4 pseudogene 12)
- MTND5P11 (MT-ND5 pseudogene 11)
- MTND6P4 (MT-ND6 pseudogene 4)
- NAA60 (N-alpha-acetyltransferase 60, NatF catalytic subunit)
- NCOA6 (nuclear receptor coactivator 6)
- NDUFS2 (NADH:ubiquinone oxidoreductase core subunit S2)
- PCBP1 (poly(rC) binding protein 1)
- PCBP2 (poly(rC) binding protein 2)
- PLBD2 (phospholipase B domain containing 2)
- POM121 (POM121 transmembrane nucleoporin)
- POM121C (POM121 transmembrane nucleoporin C)
- PPDPF (pancreatic progenitor cell differentiation and proliferation factor)
- PPP1R11 (protein phosphatase 1 regulatory inhibitor subunit 11)
- PRAF2 (PRA1 domain family member 2)
- PRCC (proline rich mitotic checkpoint control factor)
- PRKACA (protein kinase cAMP-activated catalytic subunit alpha)
- PSMC5 (proteasome 26S subunit, ATPase 5)
- PTPN23 (protein tyrosine phosphatase non-receptor type 23)
- RAB11B (RAB11B, member RAS oncogene family)
- RAB5B (RAB5B, member RAS oncogene family)
- RAB7A (RAB7A, member RAS oncogene family)
- RNF208 (ring finger protein 208)
- RNF44 (ring finger protein 44)
- RPL28 (ribosomal protein L28)
- RPS16 (ribosomal protein S16)
- RTL8A (retrotransposon Gag like 8A)
- SAMD4B (sterile alpha motif domain containing 4B)
- SCAMP4 (secretory carrier membrane protein 4)
- SDHC (succinate dehydrogenase complex subunit C)
- SF1 (splicing factor 1)
- SLC25A23 (solute carrier family 25 member 23)
- SMG7 (SMG7 nonsense mediated mRNA decay factor)
- SP2 (Sp2 transcription factor)
- SRP68 (signal recognition particle 68)
- SRRM2 (serine/arginine repetitive matrix 2)
- STX16 (syntaxin 16)
- TAF15 (TATA-box binding protein associated factor 15)
- TARDBP (TAR DNA binding protein)
- TECR (trans-2,3-enoyl-CoA reductase)
- TMEM198B (transmembrane protein 198B (pseudogene))
- TP53INP2 (tumor protein p53 inducible nuclear protein 2)
- TPP1 (tripeptidyl peptidase 1)
- TXN2 (thioredoxin 2)
- UBE2V1 (ubiquitin conjugating enzyme E2 V1)
- UBQLN4 (ubiquilin 4)
- VAMP2 (vesicle associated membrane protein 2)
- WBP2 (WW domain binding protein 2)
- YJEFN3 (YjeF N-terminal domain containing 3)
- ZBED3 (zinc finger BED-type containing 3)
- ZMIZ2 (zinc finger MIZ-type containing 2)
- ZNF444 (zinc finger protein 444)
- ZNF580 (zinc finger protein 580)
- ZSWIM9 (zinc finger SWIM-type containing 9)
